Organism: Drosophila melanogaster
Source: Gene Ontology annotations
Aspect: biological process
Evidence codes: IBA biological aspect of ancestor; IMP mutant phenotype

Genes annotated directly (3):
- CG32568 (uncharacterized protein): involved in, IBA
- wrd (well-rounded): involved in, IBA
- ord (orientation disruptor): involved in, IMP PMID:15007062

Further genes annotated to more specific terms (13):
- aust (australin)
- Bub1 (Bub1 kinase)
- BubR1 (Bub1-related kinase)
- c(2)M (crossover suppressor on 2 of Manheim)
- Incenp (Inner centromere protein)
- mei-S332 (meiotic from via Salaria 332)
- Pp2A-29B (Protein phosphatase 2A at 29B)
- SA1 (Stromalin 1)
- SMC1 (Structural maintenance of chromosomes 1)
- SMC3 (Structural maintenance of chromosomes 3)
- solo (sisters on the loose)
- ssep
- sunn (sisters unbound)

GO term: meiotic sister chromatid cohesion
The cell cycle process in which sister chromatids of a replicated chromosome are joined along the entire length of the chromosome during meiosis.
Identifier: GO:0051177
Parent terms: is a sister chromatid cohesion
Child terms with annotated genes: male meiosis sister chromatid cohesion (5); female meiosis sister chromatid cohesion (2); establishment of meiotic sister chromatid cohesion (6); meiotic sister chromatid cohesion, centromeric (7)
